# STAG1-related intellectual disability-facial dysmorphism-gastroesophageal reflux syndrome ORPHA:502434

Organism: Homo sapiens
Source: Enrichr library Orphanet Augmented 2021
Set type: genes associated with a disease
Resource: http://www.orphadata.org/

Genes (101):
- ACAP2 (ArfGAP with coiled-coil, ankyrin repeat and PH domains 2)
- AHCTF1 (AT-hook containing transcription factor 1)
- AP3B1 (adaptor related protein complex 3 subunit beta 1)
- AP4E1 (adaptor related protein complex 4 subunit epsilon 1)
- APPL1 (adaptor protein, phosphotyrosine interacting with PH domain and leucine zipper 1)
- AQR (aquarius intron-binding spliceosomal factor)
- ASCC3 (activating signal cointegrator 1 complex subunit 3)
- ATP11B (ATPase phospholipid transporting 11B (putative))
- BCLAF1 (BCL2 associated transcription factor 1)
- BDP1 (BDP1 general transcription factor IIIB subunit)
- BIRC6 (baculoviral IAP repeat containing 6)
- CDC73 (cell division cycle 73)
- CEP192 (centrosomal protein 192)
- CEP350 (centrosomal protein 350)
- DDX3X (DEAD-box helicase 3 X-linked)
- DENND4C (DENN domain containing 4C)
- DMXL1 (Dmx like 1)
- DNAJC13 (DnaJ heat shock protein family (Hsp40) member C13)
- EPC2 (enhancer of polycomb 2)
- ERBIN (erbb2 interacting protein)
- ERCC6L2 (ERCC excision repair 6 like 2)
- EXOC5 (exocyst complex component 5)
- FAM13B (family with sequence similarity 13 member B)
- FANCM (FA complementation group M)
- FRYL (FRY like transcription coactivator)
- GABPA (GA binding protein transcription factor subunit alpha)
- HECTD1 (HECT domain E3 ubiquitin protein ligase 1)
- KDM5A (lysine demethylase 5A)
- LIN54 (lin-54 DREAM MuvB core complex component)
- MARCHF7 (membrane associated ring-CH-type finger 7)
- MED13 (mediator complex subunit 13)
- MFAP3 (microfibril associated protein 3)
- NIPBL (NIPBL cohesin loading factor)
- NPAT (nuclear protein, coactivator of histone transcription)
- OPA1 (OPA1 mitochondrial dynamin like GTPase)
- OSBPL8 (oxysterol binding protein like 8)
- PBRM1 (polybromo 1)
- PDS5A (PDS5 cohesin associated factor A)
- PDS5B (PDS5 cohesin associated factor B)
- PHF20L1 (PHD finger protein 20 like 1)
- PHF3 (PHD finger protein 3)
- PIBF1 (progesterone immunomodulatory binding factor 1)
- PIK3CA (phosphatidylinositol-4,5-bisphosphate 3-kinase catalytic subunit alpha)
- PIKFYVE (phosphoinositide kinase, FYVE-type zinc finger containing)
- PKN2 (protein kinase N2)
- POLR2B (RNA polymerase II subunit B)
- PPP4R3B (protein phosphatase 4 regulatory subunit 3B)
- PPP6R3 (protein phosphatase 6 regulatory subunit 3)
- RANBP2 (RAN binding protein 2)
- RC3H2 (ring finger and CCCH-type domains 2)
- REV3L (REV3 like, DNA directed polymerase zeta catalytic subunit)
- RIF1 (replication timing regulatory factor 1)
- RNF169 (ring finger protein 169)
- ROCK1 (Rho associated coiled-coil containing protein kinase 1)
- SCAF11 (SR-related CTD associated factor 11)
- SCAF8 (SR-related CTD associated factor 8)
- SCYL2 (SCY1 like pseudokinase 2)
- SENP6 (SUMO specific peptidase 6)
- SETX (senataxin)
- SKIC3 (SKI3 subunit of superkiller complex)
- SLF2 (SMC5/6 complex localization factor 2)
- SMARCAD1 (SNF2 related chromatin remodeling ATPase with DExD box 1)
- SMC5 (structural maintenance of chromosomes 5)
- SNX13 (sorting nexin 13)
- SP3 (Sp3 transcription factor)
- STAG1 (STAG1 cohesin complex component)
- TAF2 (TATA-box binding protein associated factor 2)
- TAOK1 (TAO kinase 1)
- TASOR (transcription activation suppressor)
- TASOR2 (transcription activation suppressor family member 2)
- TMF1 (TATA element modulatory factor 1)
- TNPO1 (transportin 1)
- TOPBP1 (DNA topoisomerase II binding protein 1)
- TPR (translocated promoter region, nuclear basket protein)
- TRAPPC8 (trafficking protein particle complex subunit 8)
- TRIP11 (thyroid hormone receptor interactor 11)
- TRIP12 (thyroid hormone receptor interactor 12)
- TRPM7 (transient receptor potential cation channel subfamily M member 7)
- UBA6 (ubiquitin like modifier activating enzyme 6)
- UBR1 (ubiquitin protein ligase E3 component n-recognin 1)
- UBR5 (ubiquitin protein ligase E3 component n-recognin 5)
- USP24 (ubiquitin specific peptidase 24)
- USP34 (ubiquitin specific peptidase 34)
- USP37 (ubiquitin specific peptidase 37)
- USP47 (ubiquitin specific peptidase 47)
- VIRMA (vir like m6A methyltransferase associated)
- VPS13B (vacuolar protein sorting 13 homolog B)
- WAPL (WAPL cohesin release factor)
- WASHC4 (WASH complex subunit 4)
- WRN (WRN RecQ like helicase)
- XRN1 (5'-3' exoribonuclease 1)
- ZBED6 (zinc finger BED-type containing 6)
- ZBTB1 (zinc finger and BTB domain containing 1)
- ZBTB11 (zinc finger and BTB domain containing 11)
- ZC3H11A (zinc finger CCCH-type containing 11A)
- ZNF148 (zinc finger protein 148)
- ZNF407 (zinc finger protein 407)
- ZNF484 (zinc finger protein 484)
- ZNF644 (zinc finger protein 644)
- ZNF654 (zinc finger protein 654)
- ZZZ3 (zinc finger ZZ-type containing 3)
